# WAY-626365

Organism: Homo sapiens
Source: Probes & Drugs

Targets (7):
- ALDH1A1 (aldehyde dehydrogenase 1 family member A1): biochemical pActivity 4.4
- RORC (RAR related orphan receptor C): biochemical pActivity 4.6
- MAPT (microtubule associated protein tau): biochemical pActivity 4.65
- HTT (huntingtin): biochemical pActivity 5.0
- KDM4E (lysine demethylase 4E): biochemical pActivity 4.55
- HPGD (15-hydroxyprostaglandin dehydrogenase): biochemical pActivity 4.8
- LMNA (lamin A/C): biochemical pActivity 4.7
